Structure: Dppap
Species: Caenorhabditis elegans
Database: Alliance of Genome Resources curated wild-type expression
Description: Embryonic cell of pedigree Dppap.
Identifier: WBbt:0005989
Parent terms: is a body wall muscle cell from D lineage; is a embryonic cell; is a DLR muscle

Genes expressed here (4):
- pha-1 (F-box domain-containing protein;FTH domain-containing protein): (Nematoda Life Stage, in situ reporter) PMID:7607088
- fkh-2 (Forkhead box protein fkh-2): (Nematoda Life Stage, in situ reporter) PMID:11044397
- pes-1 (Forkhead box protein pes-1): (Nematoda Life Stage, in situ reporter) PMID:8162851
- hlh-1 (Myoblast determination protein 1 homolog): (Nematoda Life Stage, RNA in situ) PMID:7607073
